retinitis pigmentosa 61
Xenopus tropicalis, Alliance of Genome Resources disease annotations

A retinitis pigmentosa that has material basis in mutation in the CLRN1 gene on chromosome 3q25.

Identifier: DOID:0110373
Synonyms: RP61
Parent terms: is a retinitis pigmentosa
Evidence codes: IEA electronic annotation

Associated genes (1):
- clrn1 (clarin 1): implicated via orthology, IEA based on CLRN1 (Hsa)
